Organism: Homo sapiens
Source: Enrichr library Rummagene transcription factors
Set type: gene sets mined from supplementary tables of open-access papers
Resource: https://rummagene.com/

Genes (101):
- BPNT2 (3'(2'), 5'-bisphosphate nucleotidase 2)
- HSD17B10 (hydroxysteroid 17-beta dehydrogenase 10)
- HSD17B4 (hydroxysteroid 17-beta dehydrogenase 4)
- IDS (iduronate 2-sulfatase)
- IDUA (alpha-L-iduronidase)
- IGBP1 (immunoglobulin binding protein 1)
- IGBP1C (IGBP1 family member C)
- IGF1 (insulin like growth factor 1)
- IKBKG (inhibitor of nuclear factor kappa B kinase regulatory subunit gamma)
- ILDR1 (immunoglobulin like domain containing receptor 1)
- INSR (insulin receptor)
- IRX5 (iroquois homeobox 5)
- ITM2B (integral membrane protein 2B)
- JAK2 (Janus kinase 2)
- KARS1 (lysyl-tRNA synthetase 1)
- KAT6B (lysine acetyltransferase 6B)
- KCNE1 (potassium voltage-gated channel subfamily E regulatory subunit 1)
- KCNJ10 (potassium inwardly rectifying channel subfamily J member 10)
- KCNQ1 (potassium voltage-gated channel subfamily Q member 1)
- KCNQ4 (potassium voltage-gated channel subfamily Q member 4)
- KIF7 (kinesin family member 7)
- KIT (KIT proto-oncogene, receptor tyrosine kinase)
- KMT2D (lysine methyltransferase 2D)
- KYNU (kynureninase)
- L2HGDH (L-2-hydroxyglutarate dehydrogenase)
- LARS2 (leucyl-tRNA synthetase 2, mitochondrial)
- LEMD3 (LEM domain containing 3)
- LHFPL5 (LHFPL tetraspan subfamily member 5)
- LHX3 (LIM homeobox 3)
- LMNA (lamin A/C)
- LMNB1 (lamin B1)
- LMX1B (LIM homeobox transcription factor 1 beta)
- LOXHD1 (lipoxygenase homology PLAT domains 1)
- LRP2 (LDL receptor related protein 2)
- LRP4 (LDL receptor related protein 4)
- LRP5 (LDL receptor related protein 5)
- LRTOMT (leucine rich transmembrane and O-methyltransferase domain containing)
- MAF (MAF bZIP transcription factor)
- MAN2B1 (mannosidase alpha class 2B member 1)
- MANBA (mannosidase beta)
- MARS2 (methionyl-tRNA synthetase 2, mitochondrial)
- MARVELD2 (MARVEL domain containing 2)
- MASP1 (MBL associated serine protease 1)
- MBTPS2 (membrane bound transcription factor peptidase, site 2)
- MED12 (mediator complex subunit 12)
- MFN2 (mitofusin 2)
- MGAT2 (alpha-1,6-mannosyl-glycoprotein 2-beta-N-acetylglucosaminyltransferase)
- MGP (matrix Gla protein)
- MITF (melanocyte inducing transcription factor)
- MOGS (mannosyl-oligosaccharide glucosidase)
- MPZ (myelin protein zero)
- MSRB3 (methionine sulfoxide reductase B3)
- MYCN (MYCN proto-oncogene, bHLH transcription factor)
- MYH14 (myosin heavy chain 14)
- MYH9 (myosin heavy chain 9)
- MYO15A (myosin XVA)
- MYO1A (myosin IA)
- MYO3A (myosin IIIA)
- MYO6 (myosin VI)
- MYO7A (myosin VIIA)
- NAA10 (N-alpha-acetyltransferase 10, NatA catalytic subunit)
- NAGA (alpha-N-acetylgalactosaminidase)
- NAGLU (N-acetyl-alpha-glucosaminidase)
- NBN (nibrin)
- NDP (norrin cystine knot growth factor NDP)
- NDRG1 (N-myc downstream regulated 1)
- NDUFA1 (NADH:ubiquinone oxidoreductase subunit A1)
- NDUFA10 (NADH:ubiquinone oxidoreductase subunit A10)
- NDUFA11 (NADH:ubiquinone oxidoreductase subunit A11)
- NDUFA12 (NADH:ubiquinone oxidoreductase subunit A12)
- NDUFA2 (NADH:ubiquinone oxidoreductase subunit A2)
- NDUFA9 (NADH:ubiquinone oxidoreductase subunit A9)
- NDUFAF1 (NADH:ubiquinone oxidoreductase complex assembly factor 1)
- NDUFAF2 (NADH:ubiquinone oxidoreductase complex assembly factor 2)
- NDUFAF3 (NADH:ubiquinone oxidoreductase complex assembly factor 3)
- NDUFAF4 (NADH:ubiquinone oxidoreductase complex assembly factor 4)
- NDUFAF5 (NADH:ubiquinone oxidoreductase complex assembly factor 5)
- NDUFAF6 (NADH:ubiquinone oxidoreductase complex assembly factor 6)
- NDUFB3 (NADH:ubiquinone oxidoreductase subunit B3)
- NDUFB9 (NADH:ubiquinone oxidoreductase subunit B9)
- NDUFS1 (NADH:ubiquinone oxidoreductase core subunit S1)
- NDUFS2 (NADH:ubiquinone oxidoreductase core subunit S2)
- NDUFS3 (NADH:ubiquinone oxidoreductase core subunit S3)
- NDUFS4 (NADH:ubiquinone oxidoreductase subunit S4)
- NDUFS6 (NADH:ubiquinone oxidoreductase subunit S6)
- NDUFS7 (NADH:ubiquinone oxidoreductase core subunit S7)
- NDUFS8 (NADH:ubiquinone oxidoreductase core subunit S8)
- NDUFV1 (NADH:ubiquinone oxidoreductase core subunit V1)
- NDUFV2 (NADH:ubiquinone oxidoreductase core subunit V2)
- NEU1 (neuraminidase 1)
- NF2 (NF2, moesin-ezrin-radixin like (MERLIN) tumor suppressor)
- NFIX (nuclear factor I X)
- NIPBL (NIPBL cohesin loading factor)
- NLRP12 (NLR family pyrin domain containing 12)
- NLRP3 (NLR family pyrin domain containing 3)
- NOG (noggin)
- NOTCH2 (notch receptor 2)
- NOTCH3 (notch receptor 3)
- NSD1 (nuclear receptor binding SET domain protein 1)
- NSDHL (NAD(P) dependent 3-beta-hydroxysteroid dehydrogenase NSDHL)
- TOMT (transmembrane O-methyltransferase)

Set: PMC9811745-40246 2022 449 MOESM1 ESM.xls-Sheet1-HOXA2 HOXA2
Study: PMC9811745
